# Elk4 (ETS transcription factor ELK4)

Organism: Mus musculus
Source: RegNetwork

Targets (11):
- Fos (Fos proto-oncogene, AP-1 transcription factor subunit)
- Mapk1 (mitogen-activated protein kinase 1)
- Mapk11 (mitogen-activated protein kinase 11)
- Mapk12 (mitogen-activated protein kinase 12)
- Mapk13 (mitogen-activated protein kinase 13)
- Mapk14 (mitogen-activated protein kinase 14)
- Mapk3 (mitogen-activated protein kinase 3)
- Srf (serum response factor)
- Tbp (TATA box binding protein)
- Tbpl1 (TATA box binding protein-like 1)
- Tbpl2 (TATA box binding protein like 2)
